Organism: Homo sapiens
Source: Harmonizome dataset DrugBank Drug Targets
Set type: drug
Association: protein-drug associations by manual literature curation
Measurement: association by literature curation

Genes (13):
GAD2 GPT GPT2 CYP2C8 AOC3 CYP3A5 CYP3A43 MAOB MAOA ABAT CYP3A7 CYP2C19 CYP2E1

Gene list: Phenelzine
Link: http://www.drugbank.ca/drugs/DB00780
